GO term: TIM23 mitochondrial import inner membrane translocase complex
Species: Sus scrofa
Database: Gene Ontology annotations
Description: The protein transport machinery of the mitochondrial inner membrane that typically transports proteins that possess a matrix-targeting N-terminal presequence. The TIM23 complex contains three essential Tim proteins: Tim17 and Tim23 are thought to build a preprotein translocation channel while Tim44 interacts transiently with the matrix heat-shock protein Hsp70 to form an ATP-driven import motor.
Identifier: GO:0005744
Synonyms: mitochondrial inner membrane pre-sequence translocase complex; mitochondrial inner membrane presequence translocase complex; Tim23 complex
Parent terms: is a inner mitochondrial membrane protein complex
Child terms with annotated genes: PAM complex, Tim23 associated import motor (8)
Aspect: cellular component
Evidence codes: IBA biological aspect of ancestor; IEA electronic annotation

Genes annotated directly (4):
- A0A8W4F8N9: part of, IEA
- LOC100513346: part of, IEA
- ROMO1 (reactive oxygen species modulator 1): part of, IBA; IEA
- TIMM50 (translocase of inner mitochondrial membrane 50): part of, IBA; IEA

Genes annotated directly: part of, IEA; IBA (4):
TIMM21 TIMM17B TIMM23 TIMM17A

Further genes annotated to more specific terms (6):
- DNAJC15 (DnaJ heat shock protein family (Hsp40) member C15)
- I3LDV8
- DNAJC19 (DnaJ heat shock protein family (Hsp40) member C19)
- GRPEL2 (GrpE like 2, mitochondrial)
- A0A287AD92
- TIMM44 (translocase of inner mitochondrial membrane 44)
